# Ectopic Pregnancy

Organism: Homo sapiens
Source: DisGeNET, all sources
Class: Pathologic Function

Score 0.3 or more (1):
- CRISP3 (cysteine rich secretory protein 3)

Score 0.1 to 0.3 (41):
- DNAH5 (dynein axonemal heavy chain 5)
- DRC4 (dynein regulatory complex subunit 4)
- RPGR (retinitis pigmentosa GTPase regulator)
- SPAG1 (sperm associated antigen 1)
- OFD1 (OFD1 centriole and centriolar satellite protein)
- DNAH11 (dynein axonemal heavy chain 11)
- CCNO (cyclin O)
- DNAAF11 (dynein axonemal assembly factor 11)
- DNAH1 (dynein axonemal heavy chain 1)
- DNAI1 (dynein axonemal intermediate chain 1)
- STK36 (serine/threonine kinase 36)
- NME8 (NME/NM23 family member 8)
- ZMYND10 (zinc finger MYND-type containing 10)
- HYDIN (HYDIN axonemal central pair apparatus protein)
- DNAAF5 (dynein axonemal assembly factor 5)
- CCDC40 (coiled-coil domain 40 molecular ruler complex subunit)
- ODAD2 (outer dynein arm docking complex subunit 2)
- DNAAF2 (dynein axonemal assembly factor 2)
- CFAP298 (cilia and flagella associated protein 298)
- DNAI2 (dynein axonemal intermediate chain 2)
- ODAD4 (outer dynein arm docking complex subunit 4)
- DNAL1 (dynein axonemal light chain 1)
- RSPH3 (radial spoke head 3)
- CFAP300 (cilia and flagella associated protein 300)
- DRC2 (dynein regulatory complex subunit 2)
- RSPH1 (radial spoke head component 1)
- DRC1 (dynein regulatory complex subunit 1)
- ODAD1 (outer dynein arm docking complex subunit 1)
- LRRC56 (leucine rich repeat containing 56)
- ODAD3 (outer dynein arm docking complex subunit 3)
- DNAAF1 (dynein axonemal assembly factor 1)
- DNAAF6 (dynein axonemal assembly factor 6)
- DNAAF4 (dynein axonemal assembly factor 4)
- RSPH9 (radial spoke head component 9)
- GAS2L2 (growth arrest specific 2 like 2)
- CCDC39 (coiled-coil domain 39 molecular ruler complex subunit)
- MCIDAS (multiciliate differentiation and DNA synthesis associated cell cycle protein)
- RSPH4A (radial spoke head component 4A)
- DNAAF3 (dynein axonemal assembly factor 3)
- DNAJB13 (DnaJ heat shock protein family (Hsp40) member B13)
- DNAAF19 (dynein axonemal assembly factor 19)

Score below 0.1, mostly text-mined (6):
VEGFA CNR1 HOXA11 LIF MUC1 TRO

UMLS: C0032987
